Gene set: PMC7682050-12864 2020 7197 MOESM9 ESM.xlsx-HCTSiRNvsHCT NT DEG up-Gene Id
Species: Homo sapiens
Database: Enrichr library Rummagene signatures
Study: PMC7682050
Set type: gene sets mined from supplementary tables of open-access papers
Resource: https://rummagene.com/

Labelled up (779):
ST6GALNAC2 VMA21 PYY3 CHST14 PRR5 RBBP9 PCDHAC1 TUG1 EFR3A EMILIN2 RPS6KA4 NDOR1 SNX21 FEZ1 NLRC5 BRCA1 ABHD8 ALDH1L2 FAM114A2 SLC38A1 DENND10 SRD5A3 DAPP1 LPGAT1 PCYT1A
INSYN1 STEAP2 PLEKHA8P1 HAS3 DENR ARFGEF3 ZMYND11 IRS1 S100A11 RMND5B STK32A NPLOC4 NCDN TMEM87B DENND10P1 PRNP COL4A6 ZNF518B ICOSLG FOXQ1 MAPK8IP2 B4GALNT1 MDGA1 TSKU SLC37A1
TIGAR TUBB6 ADM2 ARHGAP27 PALS2 TBX1 ATP9A CCDC90B U2SURP PPP1R26 MALT1 RASSF6 MALL STAT6 SVIP SULF2 GNPAT HOXB13 EIF5A2 RDH13 TNFRSF9 BRIP1 SLC16A13 TSPAN10 ANGEL2
SLC7A11 GDPGP1 GART RGS19 NUP54 CDS2 ZNF618 TMEM268 VPS13C DLK2 EPN3 TMEM201 SLC16A9 PRRG2 TRIM35 RAD50 ACTR10 FURIN LAMC2 TLCD3A HOXB9 ZNF267 TRADD CASP6 MLH3
APPBP2 SLC6A9 SMIM3 AXL TMPRSS4 RPE65 PDE4D TRAPPC14 ANKIB1 EHBP1 NABP1 ZNF638 SMIM10 FAM131B COMMD5 NAE1 USP9X B3GNT9 C1RL ZFYVE16 FGFR2 RNASEH2B MECOM ROCK2 DSP
FGF19 LRRC58 ACTA2 MFSD6 TMA16 NCKAP1 DNAJC11 SFPQ CYP1A1 TEX261 ATR KCTD15 RPH3AL ALG10 SRD5A1 DOCK4 PIP4K2C SMIM10L2B BTC CHCHD7 ZNF268 UNC13D ID2 HIPK2 HIP1
RNF128 SLC66A1 H1-0 ARPIN TMEM165 SYNC APOBEC3B RIPK1 CLCN7 MUC4 ACVRL1 SLC20A1 ESCO2 MAFG HRH1 OSBP2 PLA2G7 SLC6A17 UBE2J1 SFXN2 STK10 METTL22 NCOA2 ALCAM NOP56
PTPN21 ZNF664 SLC48A1 PRF1 PREPL INKA2 SNX9 HEMK2 TRIM27 MATN2 TNRC6C THBD JPT2 SYK CLCN2 ATG2B ITGA3 FAM228B LYRM1 PRKAR1B KLHL27 ARRDC3 KLK7 KIF1C ZBTB38
CSPG5 ANO1 CKAP4 PJA1 CYP1B1 CDC27 FUT4 IMPACT NTN4 FIZ1 B3GNT3 MCIDAS NFE2L2 TSPAN18 SHANK2 PPP6R3 SACK1F RNF213 LZTS1 JHY ADGRA3 APLP2 CRYBG1 NAXD DARS2
SRC KRT13 TMCO4 TMEM64 TRIM15 GMFB XRCC2 PSME3 FAM110C GPAT3 ADCK5 KCTD11 KBTBD11 LACC1 SYTL2 PSAT1 RBL1 KCTD1 MAVS CASP5 COP1 MTMR6 MT1X MRAS EVA1C
CUL1 NADK FOXL1 MFAP3L PRAG1 TXNDC15 SRSF1 TMEM184A EPM2AIP1 TLE6 COMT SIPA1L1 CES2 C1QTNF1 SCN4A SOS2 XPOT ZNF185 SLC38A10 RTKN RALGAPB CALB2 UROS ZHX1 CHMP6
CUEDC1 SS18 FECH UBE2E1 SLC38A7 USP40 KCNK13 DNAJC30 HYAL3 NES DHRS2 BEND3 CHML ZFYVE9 TMEM250 MSX1 IFT54 SLC36A1 KLHL42 MST1R SIPA1L2 STC2 PDPK1 EGFR OLFML2A
RIN3 IDNK SLC1A4 PLXNA1 LDLRAP1 PXDC1 TCTA ZBTB4 TINCR LAD1 ANKRD11 DERPC CDC42BPB LPP MED22 AAK1 FZD6 PDPK2P DRAM1 EEF1AKMT1 TMEM139 ZNF484 RTCA ORAI3 RAB15
SH2D2A EVPL KRT7 SEC14L2 TRIOBP SLC27A4 IGFBP3 HNF4G LRRN2 APOBEC3G GPER1 TJP1 COX19 ACP2 CCDC69 COXFA4L2 CHTF8 IL4R LZTS2 GEMIN4 DYSF ADGRE2 INF2 DDX5 EOGT
ITPRIPL2 BTRC B3GALT5 PPP1R10 KLHDC8B GJB2 EEF2K ANKH AP5B1 ZNF780A ZC4H2 RBBP8NL HOMER3 OGFRL1 PAFAH2 TNS1 HID1 PEX11B PRSS57 ADGRG1 MCAM DAB2IP SLC35E2B SLC4A3 GPRIN2
KAT2B LAMA3 LHFPL2 LYRM7 FAM169A ADAT1 NRIP1 CPTP PIK3AP1 FSTL3 LYPD3 ADAM19 APOBEC3H TMEM17 SYNJ2 PXDN METTL8 NIBAN1 GPRC5C SNTB1 KIRREL1 NAV1 WNT9A CD24 PLEKHD1
RPRD2 AMMECR1 RPP25 PLEK2 MTUS1 APOBEC3D ABCD1 TNS4 RDH10 EPB41L5 CASKIN1 NMI WTIP RBM47 DSC2 HAUS6 TIRAP EXOSC10 ALG10B EMB LMBR1 ACOT11 LYPLAL1 SYNPO2 ALOXE3
TADA2A THSD4 PDLIM7 PRXL2B IQANK1 SERPINB8 SLC37A2 TMEM37 CELSR1 DCAF6 PPP2R1B TMIE ZNF445 ALOX5 ARMC7 PIP5KL1 EPPK1 TNK1 TBP SOWAHB HOXB5 WDR72 NEK1 PLEKHA6 SEC14L4
SACK1A AIFM2 ADCY9 AK1 CALM1 EPHB2 SUN3 SPRED3 DRD1 PSEN2 GMIP GPC1 TYSND1 UBA3 DOCK5 BMAL2 AGPAT3 AVEN DBNL CDC42BPA CHST3 TOMM40L AHNAK2 GPRIN1 TOR1A
CHAC2 PSMG1 EFNB2 CAPN5 ADAM21 PSD4 MR1 ADGRE5 KRT23 TTYH3 BOK CLMN CDC16 SLC2A6 COL4A5 DCBLD2 SLAMF7 MGME1 MED29 PKD2 FKRP TRPM2 PURB ZNF841 DPYSL4
SECTM1 ATP13A2 EIF4G2 ARHGAP31 TMEM150A SPCS3 CSPG4 MELTF SYT13 NSUN2 SPTSSB IRAK1 SDSL ZC3H12C SEL1L3 SEPTIN8 PYY TMEM117 SACK1H HES2 POLR3F DECR1 CARNS1 RIOX1 RPTOR
APOBEC3F ARHGAP10 LPAR5 MOCOS ZBED5 PIAS2 DOC2B LOXL4 CYTH4 MAP4K4 NOL9 MANEAL RMI2 TAS1R3 PARP9 PRMT6 ARHGEF37 TMPRSS11E FUT8 KIF13A UBXN2A FADS3 SYNPO2L TSLIG1 BEX4
SHROOM1 BMP4 FUS RHOBTB3 FGD1 FANCI B4GALT7 TMEM131 SLC35E2A IVD SMIM10L2A RHBDD3 ZNF836 LRSAM1 GBA1 HR VCAN NECAP1 C2CD2 IL20RB PLEKHA8 NRP1 IFI35 RASGRF1 SNX19
BAG2 ANKFN1 WASHC4 SLC10A4 ZDHHC14 MDFI CDC42SE1 NTN1 IL15RA EPHA10 SLC9A8 NAA60 MMP1 AP4E1 CORO2B KIRREL2 VSIG10 ARL4D FAM20C SLC16A6 SLC35C1 BORCS8 SERPINA1 GREB1L SUGP1
MORC4 INPP1 MYD88 DIS3L HNRNPM GATD1 SHF ARFRP1 CLN6 IARS1 IFNAR1 IGF2R CBLN3 HPS6 RPAP2 PDS5A SLC30A6 FAIM BHLHA15 CASP4 MT2A SPPL2A ZBTB45 TPM1 TARS1
CYS1 PLEKHG1 AP5M1 WNT3A MCOLN3 LARGE1 DGKQ B3GALT6 AHRR BRF1 AHNAK TCF19 FAM199X VWA1 DVL3 STK25 SHC2 TEKTIP1 TFCP2 GXYLT1 SPATA20 STK38 CHDH NDRG4 NCBP1
MYO1C TNRC18 PPCDC NFE2L3 PARP12 HYCC1 PARP8 ACADM CAVIN3 TRNT1 CHURC1 CCDC15 GALE ZBTB47 DHX57 FRMD3 HOMER1 AGPS MAU2 TASOR CPT2 SMAD7 SHH DGKA ZBTB1
TMEM151A USP45 MOB3C ADAP2 DIDO1 ZFYVE28 CD22 SH2D4A SLC1A5 GALNT1 ZNF780B ZNF880 SETD7 RB1CC1 CLDN23 MLPH TMPRSS13 LTBR WARS1 QSER1 CCN3 ABCA12 CFAP157 SEPHS2 IQCE
MARS1 GNG2 MYBPH VPS36 ADD1 LHX5 KIFBP PHGDH PIGW UBR1 TCF7 EPDR1 UPP1 JOSD2 ZSCAN29 PPP3CA FERMT1 RBPMS2 ADORA1 NPAS1 KIF3C TRAK2 ISM1 PSPH ZNF469
PDGFC DLG5 ATP10D FSCN2 EPS8L2 TTYH2 KLHDC7B NATD1 REPS1 MICALL1 ACP7 XYLT2 EPS15 NOTUM STYXL1 COL6A3 PAOX ADORA2B SOCS4 EIF5 KCTD12 PARP4 COA3 ANKFY1 TTC19
SLC25A24 ABCC3 SENP6 HMMR MEGF8 MROH6 NBN SLC52A3 MTCL2 HDAC11 MBTPS2 CAPN2 EIF3J NTSR1 IL27RA GPT2 CDCP1 ADPRH ARRB1 IKBKE TMEM248 SLC9A2 PTER POLE2 SEMA3G
RANBP2 ARHGAP39 STXBP5 DEGS1
